Structure: adult fruitless vPR13 neuron
Species: Drosophila melanogaster
Database: Alliance of Genome Resources curated wild-type expression
Description: Adult fruitless neuron with its cell body located in the anterior prothoracic neuromere (Lillvis et al., 2024). It arborizes bilaterally in the prothoracic neuromere and ascends to the subesophageal zone (Lillvis et al., 2024).
Identifier: FBbt:00053053
Synonyms: fru-vPR13
Parent terms: is a prothoracic neuron; is a fruitless expressing neuron; is a adult ascending neuron; is a adult VNC neuron

Genes expressed here (1):
- fru (fruitless): (adult stage, in situ reporter) PMID:38295797
